Organism: Homo sapiens
Source: ChEA3 tissue library, urinary
Content: genes co-expressed with the factor in samples of this tissue

Co-expressed genes (300):
LRRFIP1, ELK3, INHBA, PTPN12, ZNF827, KLF6, CSGALNACT2, FEM1C, SSH1, TPM4, ETS1, CCL20, TNFAIP3, IRF2, ANTXR2, KMT2E, GPCPD1, NFKBIZ, NFKBIA, BRD10, ACVR1, TLL1, HBP1, NAV1, PIK3CA,
UBE2H, ZSWIM6, ARID5B, TLR2, CBLB, RBMS1, PTPRE, PCDHGC3, NLRP1, SERPINB8, CYLD, STAT4, B3GNT5, HIVEP2, RASA2, LRFN5, PTHLH, LUZP1, FOXP1, TNFRSF25, JMJD1C, KDM3A, LRRC8C, CLDND1, BCAR3,
NFIL3, COL17A1, RASAL2, SPRY1, LHFPL2, DAPP1, BMPR2, PNRC1, CLASP1, BOD1L1, CHD2, NOL4L, ELF1, CCNI, IL24, FBLIM1, PRDM1, FGD6, GPR68, PLEKHG5, PELI1, ARHGAP21, SPSB1, PTPN14, KCMF1,
LRRC8A, PCBP4, ARID4A, FCHSD2, CAB39, CLK1, LRCH1, PIK3R1, SERPINB5, YPEL5, DUSP10, KBTBD2, ETV6, CHST15, ASAP2, FMNL3, FILIP1L, AMPD3, CD86, ABCA1, TNFRSF6B, PLEK2, SLC25A37, EBLN2, NFKB1,
PID1, RSPO1, HIVEP1, SEC31A, PHLDB2, REST, CD44, SH3BGRL3, SEC24B, SNAI2, ATG16L2, MYO1B, SLAIN2, IL1RAP, ATP2B4, NAV2, GLULP5, N4BP1, CCSER2, FRMD4B, TENM4, ZBED2, MTSS1, DAAM1, KPNA4,
LAMC2, ERRFI1, ZXDB, TIMP1, GLIS3, TUT7, RAC2, ELL2, GNRH1, MMP23B, UPP1, AHNAK2, BCL6, PLAUR, LCP1, OR51A3P, DLC1, SPRED2, ARID4B, IL33, RELB, KLHL20, ERN1, SUSD6, DOCK9,
NFE2L2, VEGFC, REC8, PLD2, CXCL2, GEM, ZC3H12C, SYNGAP1, TES, PRDM2, NFATC2, EYA1, FAM114A1, FRMD6, PDE4B, SERPINB2, RPS15AP10, BTG1, LPXN, CCR5, SLFN5, MIDEAS, TMCC3, CUX1, LAMB3,
MEOX1, HRH1, ICAM1, GPR173, UNCX, ELAVL4, SEC24D, ATXN7, ARPC2, KDSR, SERTAD2, RSF1, PDLIM5, MAP4K4, NUP58P1, ZBTB43, BMERB1, GSK3B, ITPRIP, DLGAP4, CHIC2, RAB22A, HGSNAT, OSCAR, PITPNC1,
SLC22A15, SH3KBP1, MAP2, TREM1, FNDC3B, ZMYM5, NPAS4, CSRNP2, MPHOSPH8, RPSAP52, PHF21A, BMPER, CNST, ZEB2, MYADM, HAS2, TPBG, APBB2, CLIC2, RNF175, RGS2, NNAT, F3, RBMS2, FAP,
LAMA3, PIK3CG, RP11-631M6.2, ABI1, PMEPA1, RP11-616K22.1, OR6V1, VEZF1, TANK, SLAMF1, CAMSAP2, CLMP, GABBR1, AKAP13, UBAP1, FGR, CACNB3, ITGA6, RNF149, BOC, FBXO11, ITGA2, RBMS1P1, PANX1, NCF2,
CYTIP, HSPBAP1, PARVA, RPS15AP6, PTAFR, ZFP36L1, NABP1, LCP2, DOCK10, RP11-493L12.6, HPGDS, CTLA4, TMEM132A, P2RY13, PLEKHG2, CNTFR, FRYL, TTC17, STK17A, MAP3K8, FERMT1, GAL3ST4, HMGB3P8, RP11-129O7.2, BCL10,
ST8SIA2, ZSCAN1, COL7A1, IP6K2, SKIL, SP100, SERPINE2, PDGFC, PDLIM7, PAX2, NLGN4Y, USP42, CLEC2B, SLTM, ZHX2, UBXN4, KIF21B, SEC14L2, PNLIPRP3, PSMD5, RP11-1053O12.1, IL18R1, PCDH15, LSM3P2, MIA

Transcription factor: KLF7 (KLF transcription factor 7)
